# P35226 (part 3 of 11)

Organism: Homo sapiens
Source: GTRD 20.06
Method: at least one ChIP-seq meta-cluster of the factor in the promoter, -1000 to +100 bp from the transcription start site

Bound genes, continued:
DOCK8, LHFPL2, ENSG00000260340, CCNG2, RN7SKP80, GALNT10, PARVB, ENSG00000260357, B4GALT1, ENSG00000272772, ADGRE3, ILF3, SFRP2, SMARCD3, ADAMTS9-AS2, CFAP107, RNF20, AC105219.2, EXOSC10, PHETA1, HAND2, ADAM30, HEBP2, ENSG00000255726, SPACA1,
ENSG00000279982, ZMYM2, CACFD1, XRCC2, GGN, LINC02174, SNAPC2, ENSG00000260109, ENSG00000283620, AC108136.1, CLDN4, RNU6-295P, GCSHP2, C1GALT1C1L, ENSG00000223505, AC005224.1, ENSG00000261190, ZNF582-DT, INTU, HSBP1, ENSG00000227004, RNU6-1256P, CITED2, DTX3L, GPS2P1,
MIS12, SINHCAFP3, RN7SL356P, MINDY2, FOXP4, ENSG00000249590, AC000041.2, PLOD3, ZNF365, MIR153-2, ENSG00000277269, OVOL1-AS1, DVL1, AC010542.2, CCNK, MIR624, SLC44A3-AS1, PRDX1, UROD, AC005786.2, VPS37A, CHRM3-AS1, HHEX, AL662844.3, AC087854.1,
MTND4P15, C10orf67, RFFL, RPL23P6, ATP5F1A, RDH12, IL17REL, ANGEL2, YY1AP1, SPATA24, ADGRG7, ENSG00000281741, ENSG00000258527, AC083880.1, ENSG00000249673, AC138028.4, ENSG00000224761, MIR7843, ENSG00000229672, BCAP31, LOC102723604, CHML, ABHD11, DDB1, DDX56,
ATG12, MTHFD1, AC021678.2, ZNF84-DT, RNY4P20, BCL2L2, ENSG00000254944, RPL23AP55, COL26A1, MIR4636, TMEM203, EYA1, ENSG00000225978, RN7SL703P, ASTE1, IFT140, CPLX2, RNA5SP90, LOC105370777, AC006064.5, DDX41, TPP2, AL122035.2, AC006947.1, CYREN,
DENND6A-DT, HERPUD1, ENSG00000266604, ZBTB11, GYPA, BST1, DUT, IKBIP, AC098820.3, AC010997.2, NOL4L-DT, ENSG00000231534, AC004160.1, STARD10, SF3B1, RN7SL665P, WAPL, NBPF20, ENPP1, ZNF318, BNIP3P32, AC068205.1, PHYH, KIAA1191P1, GIT1,
ENSG00000251348, ABAT, ST13P19, AL355483.1, TMEM121B, AP005482.3, CTNNA2, JARID2-AS1, NKAPD1, HSP90B2P, NPAS4, RNA5SP151, ENSG00000168129, RNU6-665P, ENSG00000248895, OR52V1P, PPP1R2, ENSG00000260445, IFT80, FOXF2-DT, ENSG00000275875, ZNF214, PNMA8B, SPATA7, SAT2,
MLX, KRT8P17, ENSG00000227509, TOP3B, ENSG00000158747, MIR548D1, TRMT6, MUC1, RN7SKP202, GPAM, COX16, GUCY1B2, GCNT4, LOC102724849, EMP1, GALNT13, KLF4, PTH2R, SPOCK2, TMEM132E-DT, ENSG00000199640, BFSP1, COASY, NALF2, ENSG00000234494,
AAR2, CDC42BPB, ENSG00000219622, MIR2116, AC110285.4, AL352984.1, CDC20-DT, ENSG00000261472, PPP1R14A, FPGT, RNU4-53P, LINC00937, TCOF1, DDX39A, FGF13-AS1, EYA4, AP001596.1, ENSG00000274420, AC004466.3, IL40, RPL7AP40, CLINT1, OSBPL3, RNU11-6P, ENSG00000263300,
AL392023.1, ZBTB45, MIR3174, AZIN1, ENSG00000182814, B3GNT5, NUGGC, NXPH2, NOP58, OARD1, ALKBH7, SPRR5, ENSG00000235062, C2orf78, BARHL1, ENSG00000251271, MRPS16P3, SNORD24, ENSG00000235036, FCRL6, ENSG00000227586, RN7SKP116, ARID3A, PRELID2, ULBP1,
ENSG00000187988, ENSG00000226644, IL2RA, ENSG00000232486, MIR6504, ENSG00000250293, AC007922.3, LINC01287, MIR4486, AC134312.6, ENSG00000234896, ZNF423, ICA1, CHST2, ODAD2, HYAL3, LOC124904242, AUNIP, CHP2, ZBTB8A, SMG6, STAT3, PECAM1, KAT2A, PNOC,
RNA5SP452, LOC100130731, UBE2B, MIR376A1, MAP3K2, ZFYVE21, PRSS51, SUGT1, ENSG00000240868, AC254562.2, LINC02957, QPCTL, RNA5SP320, LINC01585, MAP2K4P1, ENSG00000254966, ORC6, DISP1, NKD1, RPL17P39, TLN2, RN7SL33P, IL6-AS1, TMEM95, FAM8A1,
ENSG00000272273, CCDC9B, TMEM63A, FBLN7, CYP2AB1P, AC008060.2, HSD17B1P1, HEPHL1, MIR376A2, RNA5SP475, AL031710.2, MIR139, ENSG00000251118, AC026368.1, RN7SL652P, EIF4A3, GPR27, KLRG1, ENSG00000236790, ENSG00000232228, LOC124903916, ENSG00000133475, LIMD2, FAUP4, OR4C14P,
SLC10A6, PENK, ENO1-AS1, LOC105374042, ST3GAL5, ENSG00000283430, MFAP2, DUSP22, SNORD29, FXYD5, ENSG00000243792, GORAB, ENSG00000230284, NOTCH2NLA, SLC13A5, RNF144A, GALR3, AC006547.3, ACTB, ENSG00000122872, OGFOD3, TRIM16L, SNORD116-21, SNORD116-3, ZFAND4,
ACVR2B, ARF6, ENSG00000219758, LOC105374901, HJURP, TTC12-DT, ENSG00000274688, LOC124900562, SLIRP, MIR554, OMA1, AC091917.2, ENSG00000237879, SH2D5, AGRP, ZNF839, LIN28B, KLHL20, CREBZF, MIR8083, GPR135, BCR, ANKFY1, TMEM132C, AL353152.1,
MSTO1, ENSG00000237423, ENSG00000258759, AL359694.2, ENSG00000255309, C2, ENSG00000263125, AC023078.1, HNF4A-AS1, ENSG00000282732, DENND1A, MIR877, ENSG00000205976, ENSG00000218175, ENSG00000270552, PSMA2, PLAUR, AOX1, SIPA1, FAM107B, MMP20-AS1, TRIM68, ENSG00000273217, CEP120, SLC22A20P,
RNU6-969P, AKAP7, GPR21, ENSG00000225078, DPYSL5, R3HDM1, TCERG1L, ARL6IP1, BRF2, ZNF45, VN1R13P, ARMH1, CCDC33-AS1, CHAF1A, H2AC4, SCO2, CYCSP3, DNTTIP2, MGAT3, METTL4, LOC100287290, ENSG00000230204, KLC4, AC005789.1, ATF1,
VARS2, MAF, AC026336.2, ENSG00000256377, LINC01547, FGF9, AL049870.3, LY96, LINC02612, CDKL4, AL358472.4, DPP7, AC093206.1, AC087239.1, ENSG00000218213, TMC3, PRR16, ENSG00000267519, AL512625.2, SIM2, LOC124900524, ANKS3, ENSG00000259215, SLC38A7, RNU1-104P,
UBALD2, LCMT2, LINC00838, LINC00574, AC083843.2, TCL1A, AP006248.4, PLEKHB1, MYO1H, GOLGA2P11, ZBTB3, ITGA1, TPT1P5, ZNF691-DT, ENSG00000283208, TM4SF1, VMA21, AC009720.1, ENSG00000224080, GRINA, CTNND1, HSPA12A, ENSG00000251161, MAMDC2-AS1, TTLL12,
OR10AH1P, ENSG00000249773, MIR7850, PGAP3, ENSG00000263682, GOPC, TSTD2, ZFP41, AC007250.1, TNNT2, ZFP64, NEMP2-DT, CCDC106, RASSF4, ENSG00000273106, CPNE4, DUSP5, ASCC2, ENSG00000235994, LINC02643, ENSG00000250253, FAM199X, PDYN-AS1, CYBA, RNU6-951P,
NEK3, YWHAQ, CNEP1R1, ENSG00000214695, ZER1, AC116158.1, TMEM181, RNPC3-DT, ZNF322, VPS13B, ENSG00000251209, ENSG00000233975, DICER1, NMT2, EPAS1, ENSG00000233703, ENSG00000270484, ILF2, AC008406.3, PHF5A, ENSG00000241095, SLC36A4, RAPH1, TUBB2B, ENSG00000249407,
ENSG00000270316, ENSG00000236636, ATP11B, MPP7, UQCRHP4, TSC22D4, PON1, CISD1, LINC01637, MALAT1, MIR4674, PXDNL, CBLB, AC093668.2, ENSG00000225336, C1orf185, ENSG00000224172, ENSG00000266364, NBPF17P, TMEM86A, CPB1, CDCA8, SUGP2, UCP3, ENSG00000226801,
AC010132.4, THRAP3, HEATR4, MYO16, SBNO1, AC079336.1, AL138963.4, AC037450.1, PKNOX1, AC092162.2, KLHL25P1, ENSG00000250264, LYPD1, LOC105372988, OR5B10P, EME2, METTL14-DT, USP38-DT, ENSG00000225392, ENSG00000250921, ENSG00000267333, SNRPD2, CACNB3, EPC2, CC2D2B,
MCFD2, CSTF2T, CHN1, RPL17P50, HLA-DPA1, SKOR1, ENSG00000230273, RNU4-24P, AC104564.3, LINC02458, RNU6-287P, ENSG00000278410, RNU6-470P, BEAN1, HOXD3, POLR2J4, PPP1R11, LINC03033, CYFIP1, ENSG00000220370, ENSG00000249282, TREM2, AP001062.2, RNU6-1028P, POP4,
LINC01954, RTKN, BBS9, MED8, KNOP1, COX5A, MYB, PEX6, POLR3G, BICDL2, AARS2, AC074138.1, KLHL28, LOC124904434, CNST, AC015660.3, P3H2, ATP5MJ, AC022364.1, LOC124900432, LINC02166, NABP2, DIP2C-AS2, KBTBD11, LOC105376805,
AC016590.2, PSAT1, ENSG00000216439, RPL17P29, MYOT, UBAP1L, DMC1, FOXI3, AC073283.2, THAP6, ENSG00000257808, RARRES2P10, OGDHL, SHOC2, POLR2C, ENSG00000247311, C17orf100, RCC1, CCL18, PELO-AS1, ACER1, LOC100506474, PIGK, SH3YL1, LINC02299,
ENSG00000267582, RN7SL832P, ENSG00000277766, MIR6815, ADAT3, ENSG00000280061, PGCKA1, UQCC6, FTH1, AC127029.2, TMED1, ZNF146, DESI1, AC003035.2, IDH3B, CEP126, GKN2, ENSG00000234382, LINC00927, MRPS31, HOXD8, SARM1, AL139317.3, AC018767.2, AC093865.1,
ENSG00000230124, AC124069.1, ENSG00000279691, LAMP3, CCDC82, ZNF862, LNC-LBCS, IDI1, PIGO-AS1, SMTNL2, SLC36A1, ELP3, PROSER1, AC105020.1, ENSG00000230558, MIR548H4, RNA5SP25, UBE2N, FAM167A, SMIM12, AVL9, NTHL1, ENSG00000275944, MIR3972, CAB39,
AL139035.1, SACK1A, ZNF283, EFL1, ZMPSTE24, AL355472.2, SS18L1, TRAF4, ENSG00000259032, LOC124901355, AC005042.2, ENSG00000267001, ZFP36L1, ENSG00000235943, TFDP2, LINC02603, AC010139.1, TAF2, ENSG00000267180, CHI3L2, PPP1R3F, IARS2P1, SUSD4, ENSG00000258017, ENSG00000230492,
AL034374.1, ASF1B, AKAP1-DT, ENSG00000233613, ENSG00000254265, PLCE1, ZFP28, MN1, CFAP95, DOC2A, ENSG00000254779, CENPF, LOC124901405, ENSG00000254929, RN7SKP118, TMEM184A, ENSG00000250662, ENSG00000279471, AL137796.1, LOC101928254, KATNBL1P1, TPRG1L, ENSG00000224066, KRTAP9-8, NCR1,
FIBCD1, NONO, IGKV2D-40, LOC124902453, BEST1, RPL17P44, MAGOHB, MASTL, ENSG00000228799, ENSG00000256790, TXNDC16, AC090099.1, KDR, CHRD, CAAP1, MYNN, LINC01450, LRRC61, AL355314.1, RN7SKP115, EFCAB8, ZNF780A, ENSG00000229211, COL11A1, CD38,
ENSG00000119812, ZNF528-AS1, RPL32P29, MITF, MIR1915, ZRSR2P1, SLC35D4, PRSS36, AFMID, RPS4XP10, RAB33B-AS1, FAM184B, FBXO47, PTPRT-AS1, TOP1MT, AJ009632.2, ENSG00000278908, ENSG00000272146, PKD2L2, L3MBTL3, ENSG00000244657, NBPF3, KIAA1958, SETD4, AGBL3,
ENSG00000237217, CAPNS1, ENSG00000254305, TAPT1, UBXN10, WDHD1, AC079336.4, DRC1, NKTR, C10orf55, ZNF764, MTMR9, CHCHD6, AC105415.1, ENSG00000225507, PGS1, CYP27C1, NEUROG3, RN7SKP143, MBD1, ENSG00000232493, SLC43A3, INHBA-AS1, KIAA0232, ENSG00000272525,
TRIB2, SRP72P2, ENSG00000223476, ENSG00000218672, ENSG00000268595, CAGE1, PTK7, KIF17, ENSG00000249098, BRD4, SGO1, HCFC1, ENSG00000278305, SLC35F2, RNF13, VTA1, KLHL10, COX6B1P6, GCGR, BX323046.1, PEX11G, PELP1, THSD7A, AC007878.1, AC003087.1,
RPS9P2, AC107373.2, DSCR8, TLCD3A, MIR6749, ENSG00000269939, CDH9, MIR7976, MSI1, DCLK1, AC092068.3, KRTAP20-4, ZNF280C, TGFA-IT1, AC015849.2, LOC107984948, AP3B2, MORN2, POFUT4, MCTP2, ENSG00000267422, ENSG00000228288, PSMB3P1, SLC8A1, ENSG00000255115,
MRPL53, AL020996.1, TSPAN18-AS1, CNBP, RN7SL594P, ILRUN-AS1, DDHD2, MLLT10, AL031848.2, AL513190.1, SNORD116-20, GPR39, POP7, RECQL4, ENSG00000250962, FANCE, FAM133A, OVGP1, ENSG00000268742, BPIFB6, STX18P1, ADRA1A, NTF3, DOCK5, AZU1P1,
AC022098.4, ENSG00000229559, STOX1, CADPS, GRWD1, LOC100422493, LOC105371430, TSLP, LORICRIN, RPL19P15, EXOSC2, RN7SKP292, POLR1F, PRKY, AC025259.1, EDRF1-DT, YIPF3, AC007566.1, AC012640.3, NBPF19, ANAPC5, ADGB, CLDN23, MIR7153, ENSG00000267416,
GJB3, ZNRD2, ENSG00000267150, ENSG00000255575, AL445490.1, ENSG00000232259, ENSG00000224943, RNF208, RN7SKP182, AC026462.2, VESTAR, ENSG00000260173, ENSG00000258633, ENSG00000224936, RNU6-898P, MIR581, PPA1, ENSG00000212717, TMEM243, NANOGP8, SH2D7, AL355306.2, NFATC3, ENSG00000283214, ZFYVE26,
RINT1, ENSG00000277099, TPI1, ENSG00000272508, AC012645.2, FPGS, LINGO1, MIR218-1, ENSG00000254536, SPP1, IDE, ENSG00000267048, UBE2O, IBA57-DT, AC093607.1, AC002470.1, IL9RP4, AC128709.3, AC027682.2, BTBD16, NF1P12, RAD1, TMPRSS5, KCNQ2, LOC101929268,
IGFBP7, ENSG00000225827, MAHAC, LCN1P1, BCL7A, KCNN4, DSG2-AS1, POLR2F, RPL13P6, AC100863.1, MIR3143, BLOC1S5-TXNDC5, RPL34P5, PPP1R35-AS1, RBL2, AC024592.1, AL049597.2, RPS3AP3, PGM5, JAG1, ENSG00000233830, FLJ42393, PPP2R5A, UGT1A12P, CHRNA3,
F3, ENSG00000263096, MAP4K4, TNXB, RN7SL745P, KLF2P2, UNC13B, AC002128.1, HMGN1, HMGB2, AC011333.1, ANKRD20A11P, BSNDP4, ENSG00000231169, LINC01844, PNMT, GET3, FMO9P, TNPO1, DDX17, LOC101928009, NQO1-DT, SLC1A6, GADD45G, ZNF428,
ERCC6, ENSG00000242507, AC090510.2, EMILIN1, ENSG00000223599, ZNF865, CHD6, LGALSL, AMDHD2, AC025031.3, ITGAV, HFE, ENSG00000213455, LOC730098, TENT4B, AP001160.3, STRN3, PUM2, TGFBR1, ENSG00000236208, LINC02608, MIR3188, OLA1, AL157400.5, SLC44A1,
LEAP2, GPR137C, PPT2, ARRDC3-AS1, CABP7-DT, FOXC1, ENSG00000235685, ENSG00000226468, SAMD5, SEL1L, ENSG00000231304, LOC101928596, TMEM106B, BMPER, LIX1L, VN1R71P, R3HDM4, LINC01426, CYP26B1, ARRB1, LOC100419654, CRISPLD2, ENSG00000268186, CHTOP, PEA15-AS1,
RNA5SP260, ACOD1, KRTAP13-1, SKOR2, LAPTM4B, IL15RA, RNA5S17, ABHD18, CERK, FBXO7, ENSG00000253683, INPP5A, RPL36AP46, OR7E14P, CTNNBIP1, RN7SL408P, ENSG00000231584, ENSG00000273948, RIOK2, EGLN3, MAPK1IP1L, ENSG00000256827, LINC01550, MCMBP, AL357054.4,
ENSG00000279909, ENSG00000266959, ENSG00000223488, SDR16C5, ENSG00000225730, CCNA2, AL161756.1, SNX20, TAF3, LYPD4, ENSG00000280302, MFF-DT, AP001922.6, CENPA, LAMB4, LINC02363, BFSP2, SLC35D1, DYDC1, SMYD2, BLVRBP1, LOC124904522, AC008592.4, LOC107984574, ENSG00000251405,
TCF4, OR3A3, SYVN1, USP36, PLLP, ENSG00000230121, AC007834.1, ENSG00000258896, ENSG00000232525, AC004257.1, ADI1, TRAP1, RPL23AP51, EHBP1, SLC41A3, MRRF, RNU6-1031P, KNSTRN, PTGDS, ENSG00000263126, LOC105376350, FARS2, ULK3, RPL31P22, AL392172.1,
PDZPH1P, NREPP1, ENSG00000226558, PAICS, ENSG00000213061, TEX9, MS4A15, AC112176.1, MIR1231, ENSG00000279420, TRIM38, LOC105375297, ENSG00000283525, ENSG00000254673, LOC105371580, AC010761.1, LINC01614, KIF22, TRIM23, ENSG00000235319, ENSG00000264689, DCLRE1C, STK39, LOC124901189, RRS1-DT,
NACAD, NDUFS2, ENSG00000236258, AC023908.1, ENSG00000215158, ENSG00000241438, TERT, TRIM54, UNC5D, RABL2B, GNL1, PSMD14-DT, ENSG00000256591, LOC124906380, SEM1, RNU6-1251P, RPSAP17, NUDT18, CCDC38, TAF7, NKAIN4, ENSG00000276427, H2BC12, PHF19, ENSG00000200379,
AC005625.1, GCHFR, ENSG00000260103, LRRC18, ELOBP4, LOC101926907, PBX4, RNY3P15, ENSG00000249207, ENSG00000256108, C16orf78, KIAA1614, ENSG00000272661, ENSG00000249996, PROK1, AC087190.1, ENSG00000225407, ENSG00000248727, ENSG00000250966, AC069234.2, ENSG00000279703, MYO9B, MPST, SEPTIN4, ENSG00000233203,
ENSG00000259591, ENSG00000259060, NBEA, FUCA2, AC010913.1, MACF1, AC113386.1, TCAM1P, SNORA38, AC087664.1, TMEM187, NR2C2AP, RN7SKP236, ENSG00000270919, MRGPRF, LINC00989, MIR3529, ENSG00000256030, AC011468.1, DPH2, MPC2, ENSG00000271888, CDHR1, ENSG00000215381, TLK1,
ENSG00000213786, NEK9, ENSG00000254388, LINC02476, AL132719.1, MAN1B1, RAD23A, TRDV1, CHKB, ARPC2, FAM3D, DCAF6, ENSG00000230997, C4orf36, ENSG00000267002, LOC100288123, SBDSP1, KANK2, MYO6, ITK, SUPV3L1, PBRM1, ENSG00000199523, AL772155.1, AC018511.1,
GPR75-ASB3, NUP88, FBXW11P1, TRIOBP, LINC01638, AC131934.1, GARIN5A, RN7SL362P, SNORA70C, RLIM, MAGI1, BBS10, RSL1D1, BOLA3, LOC124903398, AC106782.5, ENSG00000224366, ENSG00000235848, ENSG00000264570, ZNF252P, SLC12A7, OTOP2, CCT8, PNMA8C, OFD1P17,
CYP46A1, GATA3-AS1, SPCS2P1, SLC7A7, AC015813.1, SLC43A2, RABL3, ENSG00000230244, AC026785.2, ENSG00000254042, AC010267.1, USP20, ENSG00000227540, EXOC8, LINC00708, ENSG00000238286, RPL27P1, RBM43, KCTD9, LOC124903619, ENSG00000242613, TXNRD2, RIN3, AL139412.1, NDEL1,
ENSG00000227938, AMZ2P1, SOD1P2, ZNF391, AKAP10, ABCC9, TIAM1-AS1, hsa-mir-423, ZNF830, PSG8, SRPK2, ENSG00000235278, ZNF22, RPS12, MTUS1-DT, SNX7, WDFY3, RAB28P3, MIR3929, DENND5B-AS1, AC011495.2, RNU6-552P, FAM13A, AC008060.4, ENSG00000250222,
ENSG00000234354, RFT1, GPC6-AS1, SPATA32, MAPRE3-AS1, RACGAP1, ENSG00000230729, H2BP6, AC111152.2, POLD2, ENSG00000279352, MIR5094, MIR5682, HAUS8, ENSG00000250613, IFT43, AC084879.2, FLCN, AK8, MIR4731, ENSG00000230612, CEBPA, ENSG00000272884, AL049780.1, PNO1,
AC004951.1, ENSG00000266575, RPL34P17, ENSG00000259642, ANO3, TRAPPC9, MSANTD2, MICU3, GALNTL5, UBE4B, PRUNE2, MIR6131, GOSR2, AC011396.3, AC080129.1, NUPR2, ENSG00000214900, TNRC6C, ZNF433-AS1, ENSG00000243680, ENSG00000261702, ARMCX4, BICRAL, PLD5, C8orf58,
AC116667.1, ENSG00000224358, NFE2L2, BLM, PPA2, EGR4, ZNF407-AS1, RNU6-42P, CORO2B, ENSG00000277994, ENSG00000251196, TUT7, CDK7, SPA17, LOC105375903, ENSG00000260990, AL138686.1, PTENP1-AS, CDC45, SCAMP1-AS1, ZBTB9, ENSG00000254376, AC233701.1, AC009950.1, ENTR1,
AC011445.2, MRM3, FRG1BP, ENSG00000229814, ENSG00000224662, HNF4A, PRRG3, WDR45B, DYNC2LI1, AC025171.4, KLC2, CLK4, RPL6P28, ENSG00000233933, SNORD116-9, TTF2, PKDREJ, ENSG00000252574, GABRA6, AC006042.4, ZNF669, MARCHF6-DT, DRC10, ENSG00000257576, LINC00343,
AC013394.1, MIR3661, KPTN, UFL1, LINC01664, ACO2, CYP4F33P, ZNF354A, B3GALNT1, PSME3, ENSG00000212978, LOC124900564, GORASP2, SLC35E1, AL049646.1, ENSG00000255517, PLOD2, CIT, ENSG00000226819, ENSG00000203363, C4A, TFPT, RPEP6, AL391262.1, SNORA40,
SLC15A2, FER1L6-AS1, TPRXL, RNU6-387P, ENSG00000232044, RNU6-920P, WNT2, ENSG00000256810, ENSG00000259746, RGL2, AC139887.3, YKT6, ARPIN, TMEM92, TMEM183AP6, LHPP, ENSG00000234026, ENSG00000258570, SCGB1A1, ENSG00000267142, OR8B10P, OR5T1, ENSG00000258288, RAD23B, LOC100506271,
ENSG00000223478, ENSG00000258805, NDUFB5, ENSG00000259691, SNORA14B, ENSG00000248120, ZNF271P, B3GALT9, KIF25, ASPH, MSL3, OMD, AC010504.1, KCTD18, LYZL6, MICOS10-DT, TMEM126A, KLF4P1, ENSG00000264029, LINC02317, ENSG00000223746, ENSG00000259013, ENSG00000282413, SIX2, MT-TK,
DUSP14, CECR3, RRAGC-DT, ARVCF, AC091059.1, TRIM29, RPL10P1, AC108681.1, PRRC2B, ENSG00000235497, TRGV2, YWHAE, CMBL, CMPK1P2, MIR3660, RNF216, ENSG00000272459, ATP2B1-AS1, RTN4, PRMT2IP, RPL31P29, VWA5B2, SYNGR3, CKAP4, RMND5A,
R3HDML-AS1, RPL18, BPIFB9P, GCLC-AS1, NXPH4, AC005486.1, TET1, KRTAP9-3, TMEM26-AS1, CLCA2, ANKHD1, AC010542.5, ENSG00000233713, UMODL1, NTN4, ENSG00000262147, AC067747.1, PLPPR5, HNRNPKP3, HFM1, ASB9, SAR1A, ANXA6, ENSG00000278987, RNA5SP425,
PROKR1, ENSG00000267799, ENSG00000278102, LINC02569, ZNF24, HMX3, RBM3, LRRC72, ENSG00000233396, ENSG00000225840, ENSG00000265883, SNORA60, SOX5, UVRAG, CHD8, CDSN, DCUN1D4, LOC105373418, STAG2, LINC01356, MRPL36, HGS, POLD3, YES1, ZHX3,
SHE, AC068790.6, AL513165.1, RN7SL35P, PLEK2, ENSG00000259572, ENSG00000185960, CBY3, PLA2G12A, HYDIN, TTC23L-AS1, HELZ, RNVU1-22, CASKIN2, AC131159.2, AL732314.4, PSEN1, ANO8, C2-AS1, PFPLP, ANTXRL, RHOU, ENSG00000229498, TMTC1, ARRDC1-AS1,
SLC7A5, ENSG00000258599, SH3BGR, FAM86FP, ENSG00000248780, ENSG00000228499, WDR35-DT, ENSG00000259925, ENSG00000203307, MORN4, AMBRA1, RN7SL79P, ENSG00000233457, RPL23A, RERE, ENSG00000223774, SPTB, PPP1CB, IGHV1-12, LINC03152, ATXN7L3B, ALOX12, TMEM238, CDKN3, SRP68,
MIR137HG, FOXD2-AS1, KRTAP5-11, ENSG00000230571, GPHN, KCNQ1OT1, TMEM230, TAL1, ENSG00000231770, ZNF530, PFDN4P1, ICAM4-AS1, SLAMF8, RRAS2, ENSG00000279655, ENSG00000205971, ENSG00000253771, RPS18P5, AC026469.1, LUZP1, TMEM266, ENSG00000251304, MIR3165, GNAT2, LRIG1,
LOC101929718, ENSG00000280665, ENSG00000214266, USP21, PRKAR2B, ENSG00000271707, ENSG00000260870, ENSG00000230157, HSD11B1L, NPM1P23, LINC01816, ELL2, LIPT2, JOSD1, ENSG00000271652, ENSG00000199218, LTBP4, RNU4ATAC11P, CYP4F3, Z99774.1, ENSG00000234513, BEAN1-AS1, TUBA4B, BTBD9, RPL21P128,
SSBL5P, SAXO2, ENSG00000272383, TBC1D3P1-DHX40P1, EEF2, RN7SL813P, ENSG00000213189, RN7SL216P, ENSG00000259424, OXR1, AHCY, CCDC92B, ASPSCR1, CERS6, DIO2-AS1, HLF, PHOX2A, AC025287.3, MTUS1, PDCD1, FLVCR2, MPP2, LINC00926, CNIH3-AS2, DDX25,
ARRDC1, ENSG00000213543, SZT2, CA8, CATIP, C6orf58, LRP3, KRTAP10-6, ENSG00000258051, RNMT, ENSG00000275645, ENSG00000188985, CCDC124, BNIP3P42, ENSG00000267980, RBM26-AS1, PITPNM3, CXCL1, AL049777.1, ENSG00000255864, CARM1, ENSG00000257254, CAPSL, ARF3, TMEM62,
ZNF329, ENSG00000180610, HVCN1, IGF1R, AC026470.3, ENSG00000279096, SNUPN, OR7E18P, ENSG00000258722, COA6, CMTM4, AP003119.1, AC011120.1, GADD45A, SPATA6, SDHAF2, ENSG00000224408, PRPSAP1, ENSG00000279884, ABCC2, LYVE1, SLC13A4, ENSG00000235189, STK40, ADAMTS1,
OR11G1P, GATAD2B, E2F7, ENSG00000254607, LINC03002, SLC16A6, FKBP1B, SAMD12, SKIC2, TBCD, RO60, ARF5, ENSG00000265261, ACBD7, GCNA, FXYD6-FXYD2, TIAL1, CKAP5, ENSG00000272259, C1QTNF7, UNC13A, AP001198.2, AC010326.3, UBE2E2, RNU1-23P,
SLCO5A1, ENSG00000213126, LINC01779, ZSCAN16-AS1, ENSG00000231503, AC079015.1, URGCP-MRPS24, MICB, WDR73, AC009509.4, RN7SL644P, ZNF98, ZNF878, ENSG00000220635, ENSG00000232104, CSNK1G2-AS1, RNU6-1203P, ENSG00000283189, LINC00302, TVP23C-CDRT4, HTR1D, SPNS1, SNAP23, ENSG00000248422, LOC102606466,
FBXO2, RN7SL12P, ZNF443, ENSG00000229107, AC126323.6, SEH1L, ENSG00000228238, RPS17P6, UAP1, ATP2B3, DMD, CCDC90B, CHRNB1, ENSG00000268870, AC027307.3, AC007375.3, ZNF470, FER, TRBV23OR9-2, ENSG00000273767, ENSG00000235748, IGLV1-47, ENSG00000178882, RAB9BP1, LIMCH1,
ADTRP, RNU2-63P, CEP295NL, ENSG00000223495, ENSG00000250140, LINC03063, ENSG00000232633, AP4B1, ECPAS, GUSBP2, MTURN, ENSG00000226117, GPSM1, ENSG00000219280, NME3, AL590714.1, ENSG00000267385, ZC3H4, EEF1B2P6, ITGB7, ST13, RASL11A, ANKRA2, ENSG00000278957, AC078850.2,
ZNF174, R3HDM2-DT, ENSG00000278938, AP2A2, ENSG00000232046, MEF2D, PPIL1, ENSG00000237121, GPR199P, RHPN1-AS1, NFKBIB, ENSG00000279986, NDUFA5, IMMP1L, TAOK2, RPL3P8, ENSG00000215199, KAT2B, PLK3, SHANK1, LCE3D, MTND6P3, EFCAB11, APOBEC3C, ERH,
REX1BD, AL049836.1, AP1B1, DVL2, ENSG00000227911, KLHL26, SPIN1, MED16, AC010547.2, FGGY, ENHO, SNORD95, ENSG00000254212, ZCWPW1, ENSG00000205360, CDC42BPA, BNIPL, AL161668.4, TTLL7, RABGGTB, LOC124903852, NKX2-6, PTENP1, ENSG00000234402, ZNF341-AS1,
ECI2-DT, ENSG00000282995, HLMR1, ENSG00000276185, GSTM3P1, FOXN3-AS1, PKP3, ENSG00000264538, IL34, PIP5K1B, FN3K, AC105046.1, ENSG00000257119, ENSG00000230849, AL162311.3, SNU13, BTN2A3P, ENSG00000274647, STPG4, MCM5, GIHCG, RN7SL231P, THAP3P1, DCDC2, RNF151,
ENSG00000258665, LOC124900277, AC069234.4, LOC107986448, CSNK1G2, TP53I11, LOC389199, SDR9C7, CEP68, LOC105374768, STAMBP, CGRRF1, LEMD3, PSMB4, DSTYK, LINC01502, PRKD2, MIR6790, GZF1, ZNF326, ENSG00000274892, SP140, LRRN2, AC003965.2, VAV2,
GAPVD1, AC104836.1, VPS29, ENSG00000177738, JMJD7-PLA2G4B, AP001020.1, ATP6V0CP3, AC005392.1, ENSG00000279879, LINC02482, ENSG00000279648, ZNF251, AC027097.2, ATP5MC3, DERL3, MSMP, CCS, AC007405.3, SCAT1, IQCC, ENSG00000256917, NBPF11, AC084291.1, RN7SL217P, ENSG00000272172,
ELF1, ZGPAT, RNU6-1038P, ENSG00000238755, GPATCH3, SRSF3, PRR27, KAT8, SGCE, SMIM5, ENSG00000196656, LFNG, RN7SKP26, RPL21P2, ENSG00000259094, ENSG00000226212, DIPK1B, COX10, ENSG00000270993, SYNCRIPP1, SMCP, ARFGEF1-DT, ENSG00000279030, SIRPB1, SLC8B1,
ISCA2, NFIB, SLC7A4, ZBTB38, STOML1, CKLF-CMTM1, PPOX, PKD2L1, ENSG00000246323, ENSG00000255664, FERMT1, SNX21, QSOX2, RNU6-25P, ENSG00000232851, NFKBIL1, AC004908.2, NUTM1, SRRM2-AS1, ENSG00000254798, RNF121, ENSG00000224829, ALDH1L1, AC107909.1, ENSG00000230450,
MYO10, AC090948.2, SLC30A10, C1orf216, RDH13, AC026954.3, LMO2, URB1, TLX1, MAPK1, PADI4, CS, ZBTB42, ENSG00000228485, ENSG00000280139, ARHGAP5, GALNT16, PRDM8, ENSG00000263082, MAMDC2, CCDC88C, ENSG00000267681, EFNA3, USP9X, TM9SF4,
FLRT2, ZDHHC1, ZNF134, LINC02064, ENSG00000280196, RNA5SP242, AC114730.1, LINC01999, TMOD2, SLC31A1, AP5S1, FHL1P1, CSPP1, MIR4539, GET4, KRTAP2-4, RPL17-C18orf32, HTT-AS, PRF1, ZNF83, KCNH6, SDR39U1, ENSG00000229532, NDUFV1-DT, TNPO3,
COLQ, RTF2, AGAP1, SEPSECS, FAM76A, ENSG00000282897, ENSG00000227537, ENSG00000245750, RNA5SP155, AC093159.1, PRSS16, NECAP2, LINC02288, AC008735.2, PGAM1, GGT6, LY6G5B, KLF9, ENSG00000214908, SRP68P1, RPL3P4, NUDT19P4, ADRA2A, PVRIG, GLUL,
BORA, CD86, RNA5SP368, ENSG00000179362, ENSG00000264813, ACSL6, MAPKAPK5-AS1, SMO, PCGF5, ENSG00000279452, DCAF15, AC087235.2, FRA10AC1, ENSG00000253180, SNORD90, ENSG00000273272, PRMT2, LMX1B-DT, KHDRBS1, AC007292.3, PSMA6P3, AC007223.1, ZNF853, ENSG00000220908, HYCC1,
ORMDL1P1, ENSG00000239706, PAPPA2, CNNM3, ZNF440, ENSG00000227589, MIR4258, IFRD2, AC005323.2, ADARB1, RPL4, RNU6-238P, HACE1, ARFRP1, RNU6-1272P, CDK6, ENSG00000283367, FAM111A-DT, UPF2, ENSG00000258125, SEMA4C, ENSG00000149557, ENSG00000248696, ENSG00000271483, TRAJ11,
USP27X-DT, UBE3B, MAPK11, H2BC2P, ENSG00000228352, AL162430.2, USP6NL, SMYD4, BUD13-DT, MED26, AL162231.2, AC093702.1, CEACAMP7, SPMIP9, ENSG00000186184, NFKBIA, PIBF1, ENSG00000257777, ENSG00000262728, CFAP20, ENSG00000278582, NIBAN2, CDS2, RN7SL383P, FMO6P,
CLMN, EPHA4, ENSG00000274605, CYP27B1, ASB17, BECN1, KRT74, AC103952.1, RNA5SP491, RPS2P13, TXLNG, ENSG00000230840, RNF19A, BCL6B, ENSG00000242992, PPIA, ENSG00000270324, CALD1, RNA5SP149, SHC3, AC130371.1, LINC02210, DIO1, SCYL2, FTH1P25,
ENSG00000258375, RN7SL288P, AC068025.1, BNIP3P1, AC087289.1, CFB, URGCP, ENSG00000237138, FAM217A, DUSP2, ARHGAP23, DIP2C, ENSG00000261326, AC015849.4, ZMYM5, PIK3R6, ENSG00000218574, PSMA6, RNU7-38P, LUARIS, CDH7, ARID4A, CHST4, ENSG00000239828, KCND3,
ATP5MC2, ENSG00000272619, ENSG00000276064, SBNO1-AS1, ENSG00000218027, AC108488.1, APOOL, ENSG00000235746, CBX5, PIH1D2, ATOH1, OBP2A, RPS23P8, AL355802.3, C1orf105, IFNA2, Z94721.1, TUBB4A, JAKMIP3, COX6B1, ISOC2, CYYR1-AS1, TAS2R18P, LINC00222, RN7SL493P,
ENSG00000258813, ENSG00000227568, VASH1, HIF1AN, POFUT2, ENSG00000232603, LINC00189, XG, NR2E3, NPW, ENSG00000250099, LYPD5, ZDHHC8, CLEC18B, MIR4767, ENSG00000277971, ENSG00000197445, CEP192, MIR6722, RNU6-1158P, LOC100128993, RNF115, ENSG00000259393, ENSG00000228770, LOC339666,
FAM162A, AL512357.1, ZSCAN5A, OR7E25P, KRTAP10-3, HOXC4, ENSG00000258648, ENSG00000283549, RN7SL3, EEF1AKMT1, WDR45, FTL, B4GAT1-DT, SMIM23, DENND2A, BIVM, FLJ38576, AL732314.6, SPOP, ENSG00000237662, ACSL4, RN7SL828P, ENSG00000230757, PMEPA1, LINC01436,
MIR548AW, MIR5680, RN7SKP2, ENSG00000238166, LOC124900239, MIR4290, ZNF285, LOC124903595, GDPGP1, ACTR1B, WIF1, UBE2D3P3, BANK1, MTF1, ERICH5, DIS3, SH3GLB2, DAPL1, GSX2, RNF125, AC090753.1, GRB2, VSX2, ICMT-DT, KYAT1,
TMEM240, AC013472.2, ENSG00000217805, MIR5092, CRELD2, LOC124905271, SEC22C, OR5M5P, LOC124902769, KAT6B, SKP1, ENSG00000198454, ACAP2, PRR13, IQGAP3, DNAJC30, AC011726.3, PSMB5, FDPS, LRATD2, RPL35A, SLC29A3, SLC45A3, ENSG00000218475, GBX2,
MUC3A, SNORD14E, EN1, SLC26A8, ENSG00000252425, KMT5A, SEMA6D, ENSG00000260776, ENSG00000227718, MIR6747, ENSG00000225282, ITGB1-DT, RN7SL633P, ORMDL1, AC018553.2, NPFFR1, HOXD9, RNU6-242P, PCYT1A, NELL2, WWC2, DICER1-AS1, DMTF1-AS1, DROSHA, ENSG00000263684,
PPP1R36, LYRM4, MBNL1, MRPS16, RPL10P12, PPP2R1A, ENSG00000231395, PDE1B, NR3C1, LINC00671, TEPSIN, AC023034.1, RPF2, COQ3, SMIM45, RFX8, ENSG00000241592, ENSG00000254973, PDZD2, MIR3651, DNAH7, RECK, PCDHGA5, ELANE, GLMP,
ECE2, MDFI, ENSG00000250159, LERFS, LARP4B, UQCRC2, AC012555.2, TM9SF3, OR1R1, TIGD6, DNAJC5G, AKTIP, AC004461.2, AP001107.3, TMEM132D-AS1, OOEP, ENSG00000235449, ENGASE, BCO1, ENSG00000255329, RPS20P6, NAGPA-AS1, TLDC2, RPL30P12, AL365181.1,
NAT8, ENSG00000227176, AC020658.4, CBFB, LINC03057, GLCCI1, ABCF3, LINC01455, MAP3K4, COL5A1, ENSG00000237945, AC104640.1, AC008735.4, AP003467.1, ENSG00000279284, GNA12, LINC00945, ENSG00000255254, ENSG00000228982, AKT1S1, LGALS4, ARL10, ENSG00000199691, ESYT3, LOC124904072,
SV2A, EIF2AK1, ENSG00000243287, ENSG00000257345, AC027307.1, TADA3, SCO1, SLC26A10P, RPL10, ETV6, GALNT14, ENSG00000251521, RACK1, AC091588.1, LINC01972, ENSG00000229213, VPS35L, KAZN-AS1, DTHD1, SLC35H1, ENSG00000266155, FITM2, CSGALNACT2, SNORA48, ENSG00000215734
